MP_SMALL_FIRST_PHARYNGEAL_ARCH
Mus musculus, MSigDB 2026.2.Mm, Mammalian Phenotype Ontology

reduced size of the first branchial arch

Exact source: MP:0006341

Members (14):
Adam10, Akap13, Aldh1a2, Aph1a, Efnb2, Foxo1, Gng5, Itgb1, Kcnh2, Mapk7, Mycn, Rere, Stk11, Tcof1
